GO term: apyrase activity
Species: Xenopus laevis
Database: Gene Ontology annotations
Description: Catalysis of the reaction: a ribonucleoside 5'-triphosphate + 2 H2O = a ribonucleoside 5'-phosphate + 2 phosphate. This reaction consists of two distinct successive phosphate-releasing steps, with NDPs as intermediates. Apyrases are active against both di- and triphosphate nucleotides (NDPs and NTPs) and hydrolyze NTPs to nucleotide monophosphates (NMPs).
Identifier: GO:0004050
Parent terms: is a pyrophosphatase activity
Aspect: molecular function
Evidence codes: IEA electronic annotation

Genes annotated directly (2):
- entpd1.S (ectonucleoside triphosphate diphosphohydrolase 1 S homeolog): enables, IEA
- entpd1.L (ectonucleoside triphosphate diphosphohydrolase 1 L homeolog): enables, IEA
